Organism: Homo sapiens
Source: Harmonizome dataset GO Molecular Function Annotations 2023
Set type: molecular function
Association: gene-molecular function associations from curated gene annotations
Measurement: association by literature curation

Genes (10):
- GBP1 (guanylate binding protein 1)
- ENTPD6 (ectonucleoside triphosphate diphosphohydrolase 6)
- ENTPD2 (ectonucleoside triphosphate diphosphohydrolase 2)
- ENTPD8 (ectonucleoside triphosphate diphosphohydrolase 8)
- ENTPD4 (ectonucleoside triphosphate diphosphohydrolase 4)
- ENTPD5 (ectonucleoside triphosphate diphosphohydrolase 5)
- ENTPD7 (ectonucleoside triphosphate diphosphohydrolase 7)
- CANT1 (calcium activated nucleotidase 1)
- ENTPD1 (ectonucleoside triphosphate diphosphohydrolase 1)
- ENTPD3 (ectonucleoside triphosphate diphosphohydrolase 3)

Set: GDP phosphatase activity
Catalysis of the reaction: GDP + H2O = GMP + phosphate. (Gene Ontology, GO_0004382)
Link: http://amigo.geneontology.org/amigo/term/GO:0004382
